Phenotype: dilated kidney collecting duct
Species: Mus musculus
Database: Mouse Genome Informatics, Mammalian Phenotype annotations of single-gene genotypes
Description: stretched or widened aperture of the luminal space of one or more of the kidney collecting ducts
Identifier: MP:0004860
Synonyms: dilated kidney collecting ducts; dilated kidney collecting tube; dilated kidney collecting tubes; dilated kidney collecting tubule; dilated kidney collecting tubules; dilated renal collecting duct
Parent terms: is a abnormal kidney collecting duct morphology

Genes whose perturbation gives this phenotype (25):
- Dlg1 (discs large MAGUK scaffold protein 1): Dlg1<tm1Jhm>/Dlg1<tm1Jhm> PMID:17172448
- Agt (angiotensinogen): Agt<tm1Ii>/Agt<tm1Ii> PMID:8675666
- Foxd1 (forkhead box D1): Foxd1<tm1Lai>/Foxd1<tm1Lai> PMID:8666231
- Akr1b1 (aldo-keto reductase family 1 member B): Akr1b1<tm1Skc>/Akr1b1<tm1Skc> PMID:10913167
- Nphp3 (nephronophthisis 3 (adolescent)): Nphp3<pcy>/Nphp3<pcy> PMID:1883968
- Dchs1 (dachsous cadherin related 1): Dchs1<tm1.2Irv>/Dchs1<tm1.2Irv> PMID:21303848
- Mocos (molybdenum cofactor sulfurase): Mocos<em2(IMPC)Ics>/Mocos<em2(IMPC)Ics> PMID:35372998
- Dlg5 (discs large MAGUK scaffold protein 5): Dlg5<tm1Vv>/Dlg5<tm1Vv> PMID:17765678
- Pcca (propionyl-Coenzyme A carboxylase, alpha polypeptide): Pcca<tm1Tmiy>/Pcca<tm1Tmiy> PMID:11461925
- Slc4a4 (solute carrier family 4 (anion exchanger), member 4): Slc4a4<tm1Ges>/Slc4a4<tm1Ges> PMID:26224717
- Dzip1l (DAZ interacting protein 1-like): Dzip1l<warpy>/Dzip1l<warpy> PMID:28530676
- Umod (uromodulin): Umod<tm1Xrw>/Umod<tm1Xrw> PMID:17898038; Umod<tm1Xrw>/Umod<tm1Xrw> PMID:20591941
- Arhgdia (Rho GDP dissociation inhibitor alpha): Arhgdia<tm1Ytk>/Arhgdia<tm1Ytk> PMID:10498891
- Vamp8 (vesicle-associated membrane protein 8): Vamp8<tm1.1Hong>/Vamp8<tm1.1Hong> PMID:19841070
- Cntrl (centriolin): Cntrl<b2b1468.1Clo>/Cntrl<b2b1468.1Clo>; b2b1468Clo/b2b1468Clo
- Fryl (FRY like transcription coactivator): Fryl<Gt(Ayu21-T312)Imeg>/Fryl<Gt(Ayu21-T312)Imeg> PMID:29409347
- Grn (granulin): Grn<tm1.1Aidi>/Grn<tm1.1Aidi> PMID:30271659
- Uox (urate oxidase): Uox<tm1Bay>/Uox<tm1Bay> PMID:11316859
- Sctr (secretin receptor): Sctr<tm1Bkcc>/Sctr<tm1Bkcc> PMID:17283064
- Col4a1 (collagen, type IV, alpha 1): Col4a1<tm1.1Ics>/Col4a1<tm1.1Ics> PMID:26260163
- Aqp2 (aquaporin 2): Aqp2<tm1Ask>/Aqp2<tm1Ask> PMID:11035038; Aqp2<cph>/Aqp2<cph> PMID:16641094; Aqp2<tm1(cre)Blyg>/Aqp2<tm1(cre)Blyg> PMID:17229678
- Nek8 (NIMA (never in mitosis gene a)-related expressed kinase 8): Nek8<jck>/Nek8<jck> PMID:12405636
- Mks1 (MKS transition zone complex subunit 1): Mks1<krc>/Mks1<krc> PMID:19776033
- Egfr (epidermal growth factor receptor): Egfr<tm1Mag>/Egfr<tm1Mag> PMID:7618084
- Invs (inversin): Invs<inv>/Invs<inv> PMID:15213262
